Structure: larval abdominal segment 8
Species: Drosophila melanogaster
Database: Alliance of Genome Resources curated wild-type expression
Description: Any abdominal segment 8 of the larva.
Identifier: FBbt:00001755
Parent terms: is a abdominal segment 8; is a larval terminal segment
Child terms with annotated genes: female genital disc (26); larval abdominal 8 nerve (1); embryonic/larval abdominal 8 sensillum (1); abdominal 8 lateral chordotonal organ lch3 (1); female genital primordium (2); hypodermal muscle of larval abdominal 8 (2)

Genes expressed here (1):
- Appl (beta amyloid protein precursor-like): (larval stage, immunohistochemistry) PMID:8764652

Further genes annotated to more specific terms (31):
abd-A Abd-B al Ama ap bab1 bab2 cad caup Cdk1 ci Decay Dll dpp dsx en esg eyg gcm gsb gsb-n hh ITP kn lz
Ptx1 puc rpr tau toe wg
